# riboflavin metabolic process

Organism: Aspergillus nidulans FGSC A4
Source: Gene Ontology annotations
Aspect: biological process
Evidence codes: IBA biological aspect of ancestor

The chemical reactions and pathways involving riboflavin (vitamin B2), the precursor for the coenzymes flavin mononucleotide (FMN) and flavin adenine dinucleotide (FAD).

Genes annotated directly (1):
- fmn1 (riboflavin kinase): involved in, IBA

Further genes annotated to more specific terms (7):
ANIA_04231, riboB, ANIA_06979, ANIA_05497, ANIA_10718, ANIA_10981, ANIA_03197

Identifier: GO:0006771
Synonyms: riboflavin metabolism; vitamin B2 metabolic process; vitamin B2 metabolism; vitamin G metabolic process; vitamin G metabolism
Parent terms: is a flavin-containing compound metabolic process
Child terms with annotated genes: riboflavin biosynthetic process (8)
